Organism: Homo sapiens
Source: DisGeNET, all sources
Class: Neoplastic Process

Score 0.3 or more (12):
- AKT1 (AKT serine/threonine kinase 1)
- ALAD (aminolevulinate dehydratase)
- CST3 (cystatin C)
- CSTB (cystatin B)
- CTSL (cathepsin L)
- HES1 (hes family bHLH transcription factor 1)
- NF2 (NF2, moesin-ezrin-radixin like (MERLIN) tumor suppressor)
- PGR (progesterone receptor)
- PTEN (phosphatase and tensin homolog)
- SMO (smoothened, frizzled class receptor)
- MLLT10 (MLLT10 histone lysine methyltransferase DOT1L cofactor)
- BAP1 (BRCA1 associated deubiquitinase 1)

Disease: Microcystic meningioma
UMLS: C1384408
